microRNA set: CD93
Species: Homo sapiens
Database: miEAA, miRTarBase mature

microRNAs (9):
hsa-miR-499b-3p, hsa-miR-499a-3p, hsa-miR-5007-5p, hsa-miR-377-3p, hsa-miR-6867-5p, hsa-miR-29a-3p, hsa-miR-574-5p, hsa-miR-6818-5p, hsa-miR-5002-3p
